Transcription factor: HOXD13 (homeobox D13)
Species: Homo sapiens
Database: ChEA3 tissue library, adipose
Content: genes co-expressed with the factor in samples of this tissue

Co-expressed genes (300):
TOX2, HOXA13, NR1H4, ETV4, GDF1, NKX2-4, CYP2S1, MRPL45P1, EEF1A2, HS6ST3, VENTXP5, CD44, RP11-402P6.12, MAGEA2, LHX1, SAGE1, TUFMP1, PASD1, MAGEA10, PRDM13, HOMER2P1, CT45A10, KRT86, CT45A5, ENPP7,
CACNG6, CSAG4, PRAME, MAGEA3, DLK1, HTR7, CSAG1, MAGEA12, DGAT2L7P, FBXL21P, TPTE, MAGEA11, MCIDAS, TP53TG3C, CTD-2134P3.2, FAM133A, CSAG2, MAGEC2, IGHVII-44-2, AC133551.1, TYRP1, MAGEA6, GAGE12F, GAGE12G, C1QL1,
CCNA1, SLC27A6, FAM8A2P, EN2, PIEZO2, NEUROG2, CH17-53B9.2, MAGEC1, HYOU1, TRPA1, MAGEA1, TNFSF11, STRA6, KRT81, ASNSP1, CT83, DLL3, CACNG7, MAGEA5P, TAS2R38, CXorf49, CXorf49B, GAGE12C, GAGE12D, PPM1E,
KRT8P30, PAGE1, NXF2, TSPY5P, ABCC4, RP11-215A19.2, GAGE2A, RP11-341D18.2, MEIOB, NEFH, IGHV7-40, CFHR4, FOXR2, CIMIP2C, NKX2-6, HSPA5, DSCR8, DSCR4, EPOP, ITPKA, CT45A1, GAPDHP14, GAGE2E, IGHVII-33-1, RP11-570J4.1,
HPS3, MDK, IL6STP1, SEMA4B, MAGEA2B, GAGE13, PDIA4, NR2F1, ITGA2, NF1P10, CYP26A1, DNER, NFYAP1, LYPD6B, TMEM82, OSMR, CT45A3, RP11-692N5.2, RP11-114H23.3, RAC1P9, CH17-60O17.1, IL6ST, SYNGR3, HSPA9, NLRP4,
SSX6P, ITGA3, TEX13C, RP11-313M3.1, PKM, GAGE1, FZD9, COLEC10, C4B_2, SLC25A24P2, HS6ST2, NPBWR1, FBLL1, ENO1, PRNP, IGHV3-41, IGHV3-47, CT45A8, CELSR1, IGHV3-38, HCN2, PLEKHG4B, IGHVIII-38-1, CFAP77, HPCAL1,
MGAT5B, BAGE5, ACY3, F12, L1CAM, TDRD9, CTD-2233C11.3, RP11-3B12.4, CSAG3, HPDL, GAGE12J, AC103563.4, RP11-462H3.2, FLNA, ISL2, RP11-540B6.3, GSTM3P1, SPANXD, BAZ1B, RP11-408E5.4, CNNM1, WFDC10B, AKR1B10, XAGE1A, COX6CP13,
ARL14EPL, ACOT7, RP11-167P23.2, DRD2, CHRNA6, CERS1, GBX1, PRAC2, HERC2P10, CLPSL2, DUSP9, CT45A9, HSP90AB1, GTSF1, STMN3, LZTS1, HTR2C, AC005336.5, NPTX1, BAGE2, CTBP2P4, KRT8P7, GABRA2, RP1-273G13.2, SLC22A31,
UGT3A2, FAM169A, SEL1L3, RPS6P8, B3GNT3, DEPDC1B, CTD-2410N18.5, HCG4, LRRC8D, KCNS1, C1QL4, GANAB, FAM81A, ESX1, GPR156, CBX2, LAMB1, SPANXB1, RMI2, CPNE7, RP11-540B6.2, MICOS10P3, RP11-402P6.13, HOXC13, TEX19,
RNF24, PDZD4, SPANXA1, SPANXA2, FAM167A, CCNJL, TGM2, TFAP2A, GATA4, CTBP2P1, RXFP3, APOBEC3F, TARS1, OR52E6, HAND1, PDCD5P2, TMX4, GRAMD4P4, AARS1, NOX3, NUP205, SPANXC, BPIFA2, PHLDA1, SLC12A8,
ADGRE1, FTLP12, LMNB1, DZIP1, LAPTM4B, NBPF6, SEPTIN4, HJURP, TRIB3, APBA2, TP53TG3F, KCNH3, B4GALNT4, AL356585.1, AL356585.2, NSUN2, ELFN2, NBPF4, GALNT9, CH17-60O17.11, IGHVII-44-2D, VGF, AHRR, RPSAP46, AGRN,
LMNB2, GAGE10, CCT5, RP11-815J4.7, PLOD3, FAM43B, MED15P1, CDCA4, SACK1D, MYPN, CDC25C, IGSF3, S1PR3, GABRA3, SND1, RP11-811I15.1, SET, CDC20, CHGB, AB019438.66, IGHV3-33-2, PHLDA2, CCNB1, AC103563.3, P4HB
